Organism: Pseudomonas aeruginosa PAO1
Source: Gene Ontology annotations
Aspect: molecular function
Evidence codes: IEA electronic annotation

Genes annotated directly (2):
- PA4833 (hypothetical protein): enables, IEA
- pyoS5 (pyocin S5): enables, IEA

GO term: pore-forming activity
An activity in which a protein is inserted into the membrane of another cell where it forms transmembrane pores. Pores disrupts the integrity of the cell membrane, resulting in deregulated ion homeostasis, cellular dysfunction, and can result in cell death.
Identifier: GO:0140911
Synonyms: pore forming activity
Parent terms: is a molecular_function
